Compound: PKC-412
Species: Homo sapiens
Database: DSigDB
Evidence: kinase inhibitor profiling, Kinome Scan panel

Targets (125):
- SIK2 (salt inducible kinase 2): Kd 560.0 nM
- CLK4 (CDC like kinase 4): Kd 410.0 nM
- GAK (cyclin G associated kinase): Kd 380.0 nM
- STK10 (serine/threonine kinase 10): Kd 590.0 nM
- CLK1 (CDC like kinase 1): Kd 350.0 nM
- MAP4K4 (mitogen-activated protein kinase kinase kinase kinase 4): Kd 650.0 nM
- CAMK2G (calcium/calmodulin dependent protein kinase II gamma): Kd 140.0 nM
- ROS1 (ROS proto-oncogene 1, receptor tyrosine kinase): Kd 430.0 nM
- DAPK2 (death associated protein kinase 2): Kd 890.0 nM
- PRKCE (protein kinase C epsilon): Kd 540.0 nM
- MAP3K7 (mitogen-activated protein kinase kinase kinase 7): Kd 130.0 nM
- ALK (ALK receptor tyrosine kinase): Kd 270.0 nM
- PRKAA1 (protein kinase AMP-activated catalytic subunit alpha 1): Kd 180.0 nM
- PKN2 (protein kinase N2): Kd 15.0 nM
- AURKC (aurora kinase C): Kd 170.0 nM
- EGFR (epidermal growth factor receptor): Kd 760.0 nM; Kd 8.8 nM; Kd 9.8 nM; Kd 620.0 nM
- TNK2 (tyrosine kinase non receptor 2): Kd 120.0 nM
- SYK (spleen associated tyrosine kinase): Kd 88.0 nM
- PRKG1 (protein kinase cGMP-dependent 1): Kd 250.0 nM
- STK16 (serine/threonine kinase 16): Kd 280.0 nM
- GRK4 (G protein-coupled receptor kinase 4): Kd 110.0 nM
- PIM1 (Pim-1 proto-oncogene, serine/threonine kinase): Kd 560.0 nM
- MYLK4 (myosin light chain kinase family member 4): Kd 640.0 nM
- NTRK2 (neurotrophic receptor tyrosine kinase 2): Kd 310.0 nM
- PRKCD (protein kinase C delta): Kd 320.0 nM
- FLT3 (fms related receptor tyrosine kinase 3): Kd 11.0 nM; Kd 12.0 nM; Kd 6.0 nM; Kd 15.0 nM
- AKT2 (AKT serine/threonine kinase 2): Kd 780.0 nM
- MAST1 (microtubule associated serine/threonine kinase 1): Kd 190.0 nM
- PRKG2 (protein kinase cGMP-dependent 2): Kd 74.0 nM
- STK3 (serine/threonine kinase 3): Kd 220.0 nM
- GRK1 (G protein-coupled receptor kinase 1): Kd 85.0 nM
- STK33 (serine/threonine kinase 33): Kd 190.0 nM
- PLK4 (polo like kinase 4): Kd 66.0 nM
- MKNK2 (MAPK interacting serine/threonine kinase 2): Kd 950.0 nM
- BMP2K (BMP2 inducible kinase): Kd 220.0 nM
- YES1 (YES proto-oncogene 1, Src family tyrosine kinase): Kd 950.0 nM
- RPS6KA2 (ribosomal protein S6 kinase A2): Kd 730.0 nM
- CAMKK2 (calcium/calmodulin dependent protein kinase kinase 2): Kd 73.0 nM
- RIOK2 (RIO kinase 2): Kd 97.0 nM
- CAMK2B (calcium/calmodulin dependent protein kinase II beta): Kd 210.0 nM
- MARK3 (microtubule affinity regulating kinase 3): Kd 21.0 nM
- HIPK4 (homeodomain interacting protein kinase 4): Kd 950.0 nM
- RPS6KA4 (ribosomal protein S6 kinase A4): Kd 260.0 nM
- NUAK1 (NUAK family kinase 1): Kd 41.0 nM
- HUNK (hormonally up-regulated Neu-associated kinase): Kd 240.0 nM
- SRPK3 (SRSF protein kinase 3): Kd 80.0 nM
- HCK (HCK proto-oncogene, Src family tyrosine kinase): Kd 720.0 nM
- NTRK1 (neurotrophic receptor tyrosine kinase 1): Kd 380.0 nM
- BLK (BLK proto-oncogene, Src family tyrosine kinase): Kd 500.0 nM
- IKBKE (inhibitor of nuclear factor kappa B kinase subunit epsilon): Kd 160.0 nM
- IRAK3 (interleukin 1 receptor associated kinase 3): Kd 180.0 nM
- KIT (KIT proto-oncogene, receptor tyrosine kinase): Kd 220.0 nM; Kd 150.0 nM; Kd 41.0 nM; Kd 43.0 nM
- PIM3 (Pim-3 proto-oncogene, serine/threonine kinase): Kd 560.0 nM
- PHKG1 (phosphorylase kinase catalytic subunit gamma 1): Kd 900.0 nM
- STK11 (serine/threonine kinase 11): Kd 350.0 nM
- PDPK1 (3-phosphoinositide dependent protein kinase 1): Kd 190.0 nM
- PRP4K (pre-mRNA processing factor kinase PRP4K): Kd 55.0 nM
- PRKAA2 (protein kinase AMP-activated catalytic subunit alpha 2): Kd 460.0 nM
- MARK1 (microtubule affinity regulating kinase 1): Kd 170.0 nM
- CAMK2A (calcium/calmodulin dependent protein kinase II alpha): Kd 20.0 nM
- RPS6KA5 (ribosomal protein S6 kinase A5): Kd 240.0 nM
- CAMK2D (calcium/calmodulin dependent protein kinase II delta): Kd 36.0 nM
- PRKCQ (protein kinase C theta): Kd 920.0 nM
- STK4 (serine/threonine kinase 4): Kd 40.0 nM
- PDGFRB (platelet derived growth factor receptor beta): Kd 110.0 nM
- PIP5K1A (phosphatidylinositol-4-phosphate 5-kinase type 1 alpha): Kd 310.0 nM
- MAP3K9 (mitogen-activated protein kinase kinase kinase 9): Kd 15.0 nM
- JAK2 (Janus kinase 2): Kd 94.0 nM
- BRSK2 (BR serine/threonine kinase 2): Kd 650.0 nM
- SRPK2 (SRSF protein kinase 2): Kd 330.0 nM
- AURKA (aurora kinase A): Kd 120.0 nM
- MARK2 (microtubule affinity regulating kinase 2): Kd 100.0 nM
- PRKCH (protein kinase C eta): Kd 290.0 nM
- PIP4K2B (phosphatidylinositol-5-phosphate 4-kinase type 2 beta): Kd 270.0 nM
- AAK1 (AP2 associated kinase 1): Kd 48.0 nM
- PRKX (protein kinase cAMP-dependent X-linked catalytic subunit): Kd 960.0 nM
- TYK2 (tyrosine kinase 2): Kd 250.0 nM
- PRKACA (protein kinase cAMP-activated catalytic subunit alpha): Kd 720.0 nM
- MARK4 (microtubule affinity regulating kinase 4): Kd 370.0 nM
- PDGFRA (platelet derived growth factor receptor alpha): Kd 380.0 nM
- CAMKK1 (calcium/calmodulin dependent protein kinase kinase 1): Kd 130.0 nM
- DYRK1A (dual specificity tyrosine phosphorylation regulated kinase 1A): Kd 100.0 nM
- DYRK1B (dual specificity tyrosine phosphorylation regulated kinase 1B): Kd 330.0 nM
- AKT1 (AKT serine/threonine kinase 1): Kd 950.0 nM
- PTK2B (protein tyrosine kinase 2 beta): Kd 660.0 nM
- AXL (AXL receptor tyrosine kinase): Kd 620.0 nM
- EIF2AK4 (eukaryotic translation initiation factor 2 alpha kinase 4): Kd 39.0 nM
- FLT1 (fms related receptor tyrosine kinase 1): Kd 450.0 nM
- PRKACB (protein kinase cAMP-activated catalytic subunit beta): Kd 240.0 nM
- PKN1 (protein kinase N1): Kd 9.3 nM
- SIK3 (SIK family kinase 3): Kd 98.0 nM
- RPS6KA1 (ribosomal protein S6 kinase A1): Kd 690.0 nM
- MAP3K3 (mitogen-activated protein kinase kinase kinase 3): Kd 210.0 nM
- LRRK2 (leucine rich repeat kinase 2): Kd 570.0 nM; Kd 180.0 nM
- TBK1 (TANK binding kinase 1): Kd 9.3 nM
- ABL1 (ABL proto-oncogene 1, non-receptor tyrosine kinase): Kd 790.0 nM
- MAP3K2 (mitogen-activated protein kinase kinase kinase 2): Kd 140.0 nM
- MAP4K3 (mitogen-activated protein kinase kinase kinase kinase 3): Kd 120.0 nM
- GRK7 (G protein-coupled receptor kinase 7): Kd 48.0 nM
- RET (ret proto-oncogene): Kd 20.0 nM; Kd 27.0 nM; Kd 350.0 nM; Kd 130.0 nM
- PAK3 (p21 (RAC1) activated kinase 3): Kd 180.0 nM
- TNK1 (tyrosine kinase non receptor 1): Kd 83.0 nM
- MET (MET proto-oncogene, receptor tyrosine kinase): Kd 690.0 nM; Kd 560.0 nM
- CAMK1D (calcium/calmodulin dependent protein kinase ID): Kd 670.0 nM
- MELK (maternal embryonic leucine zipper kinase): Kd 280.0 nM
- MINK1 (misshapen like kinase 1): Kd 170.0 nM
- MAP3K11 (mitogen-activated protein kinase kinase kinase 11): Kd 17.0 nM
- PIK3C2G (phosphatidylinositol-4-phosphate 3-kinase catalytic subunit type 2 gamma): Kd 570.0 nM
- SRPK1 (SRSF protein kinase 1): Kd 42.0 nM
- SIK1 (salt inducible kinase 1): Kd 160.0 nM
- RIOK3 (RIO kinase 3): Kd 420.0 nM
- MAP3K19 (mitogen-activated protein kinase kinase kinase 19): Kd 15.0 nM
- RPS6KA3 (ribosomal protein S6 kinase A3): Kd 740.0 nM
- SLK (STE20 like kinase): Kd 220.0 nM
- LCK (LCK proto-oncogene, Src family tyrosine kinase): Kd 280.0 nM
- CSF1R (colony stimulating factor 1 receptor): Kd 330.0 nM
- JAK1 (Janus kinase 1): Kd 670.0 nM
- TTK (TTK protein kinase): Kd 350.0 nM
- NUAK2 (NUAK family kinase 2): Kd 63.0 nM
- FGR (FGR proto-oncogene, Src family tyrosine kinase): Kd 730.0 nM
- JAK3 (Janus kinase 3): Kd 12.0 nM
- AURKB (aurora kinase B): Kd 62.0 nM
- MAP3K10 (mitogen-activated protein kinase kinase kinase 10): Kd 790.0 nM
- FLT4 (fms related receptor tyrosine kinase 4): Kd 670.0 nM
- CLK2 (CDC like kinase 2): Kd 860.0 nM
